abnormality of prenatal development or birth
Homo sapiens, Harmonizome dataset GWASdb SNP-Phenotype Associations

An abnormality of the fetus or the birth of the fetus, excluding structural abnormalities. (Human Phenotype Ontology, HP_0001197)

Link: http://jjwanglab.org/gwasdb/gwasdb2/gwasdb2/go_trait/HP:0001197
Set type: phenotype
Association: gene-phenotype associations by manual GWAS curation
Measurement: genetic association by data aggregation from genome-wide association and other genetic association studies

Genes (91):
ACKR1, GGT1, LUC7L, SLC22A12, NRXN2, CCND3, TMPRSS6, SLC2A9, ABO, G6PD, SH2B3, HFE, CDKAL1, LIPC, RCL1, PSMD3, ABCG2, ALPL, PNPLA3, GP1BA, MARCHF8, GCKR, GPLD1, THPO, PRKAG2,
SLC14A2, TNFRSF13B, THRB, TIMM23, ALDH2, DOCK7, HBA1, DENND4A, TMEM79, BRAP, SAMM50, UBE2L3, WDR72, CDK6, XPO7, RPS11, TERT, LRP2, PRKCE, TYMP, CCDC162P, TFR2, CETP, IGF2BP2, BAZ1B,
MMP26, ITGA4, FGF14, GALP, NCAPH2, MYCBP2, ZNF295-AS1, EPO, MMP25, CACHD1, INVS, MCM8, MUC22, WWTR1, SFR1, ERP44, RUNX1, LMNTD1, ESRRG, ADRA1D, FAM234A, ABCA1, GPC6, TINAG, HYDIN,
APOC1, COL4A2, TRPM3, AHNAK, TGFBR3, ARPP21, SF3A2, ASTN2, CA5A, CTNNA3, TPM4, ZAN, MYB, SLC17A3, TFRC, SPTA1
